Eruption failure
Homo sapiens, Human Phenotype Ontology gene annotations

A tooth which does not erupt within the teeth eruption timeline and after the loss of eruption potential.

Identifier: HP:0000706
Synonyms: Failure of eruption of tooth; Pseudo-anodontia; Pseudoanodontia; Unerupted tooth
Parent terms: is a Abnormality of dental eruption
Child terms with annotated genes: Multiple unerupted teeth (2); Failure of eruption of permanent teeth (5); Impacted tooth (9)

Genes with this phenotype in their diseases (7):
- APC (APC regulator of Wnt signaling pathway): familial adenomatous polyposis 1 (OMIM:175100, occasional); Familial adenomatous polyposis (ORPHA:733, occasional)
- ANTXR1 (ANTXR cell adhesion molecule 1): GAPO syndrome (OMIM:230740, 6/6)
- LEMD2 (LEM domain nuclear envelope protein 2): Marbach-Rustad progeroid syndrome (OMIM:619322, 2/2)
- IFIH1 (interferon induced with helicase C domain 1): Singleton-Merten syndrome 1 (OMIM:182250)
- PTH1R (parathyroid hormone 1 receptor): Eiken syndrome (OMIM:600002, 1/1)
- FGFR1 (fibroblast growth factor receptor 1): osteoglophonic dysplasia (OMIM:166250, 3/7)
- TRIO (trio Rho guanine nucleotide exchange factor): Micrognathia-recurrent infections-behavioral abnormalities-mild intellectual disability syndrome (ORPHA:476126, occasional)

Further genes annotated to more specific terms (12):
- CDH11 (cadherin 11)
- FAM20A (FAM20A golgi associated secretory pathway pseudokinase)
- FLNA (filamin A)
- FLNB (filamin B)
- HOXD13 (homeobox D13)
- IKBKG (inhibitor of nuclear factor kappa B kinase regulatory subunit gamma)
- LMNA (lamin A/C)
- MAP3K7 (mitogen-activated protein kinase kinase kinase 7)
- SH3BP2 (SH3 domain binding protein 2)
- SMCHD1 (structural maintenance of chromosomes flexible hinge domain containing 1)
- TCF4 (transcription factor 4)
- ZMPSTE24 (zinc metallopeptidase STE24)
